# Medullary cystic kidney disease

Organism: Homo sapiens
Source: Enrichr library Rare Diseases GeneRIF Gene Lists
Set type: genes associated with a disease
Resource: https://www.ncbi.nlm.nih.gov/gene/about-generif

Genes (15):
- CLPB (ClpB family mitochondrial disaggregase)
- GDNF (glial cell derived neurotrophic factor)
- GLIS3 (GLIS family zinc finger 3)
- KCNJ1 (potassium inwardly rectifying channel subfamily J member 1)
- LAMA2 (laminin subunit alpha 2)
- MUC1 (mucin 1, cell surface associated)
- NEK8 (NIMA related kinase 8)
- NPHP1 (nephrocystin 1)
- NPHP4 (nephrocystin 4)
- NPR1 (natriuretic peptide receptor 1)
- PKD2 (polycystin 2, transient receptor potential cation channel)
- PKHD1 (PKHD1 ciliary IPT domain containing fibrocystin/polyductin)
- RELA (RELA proto-oncogene, NF-kB subunit)
- SRC (SRC proto-oncogene, non-receptor tyrosine kinase)
- UMOD (uromodulin)
